glycine biosynthetic process
Arabidopsis thaliana, Gene Ontology annotations

The chemical reactions and pathways resulting in the formation of glycine, aminoethanoic acid.

Identifier: GO:0006545
Synonyms: glycine anabolism; glycine biosynthesis; glycine formation; glycine synthesis
Parent terms: is a glycine metabolic process; is a serine family amino acid biosynthetic process; is a proteinogenic amino acid biosynthetic process
Aspect: biological process
Evidence codes: IBA biological aspect of ancestor; IEA electronic annotation

Genes annotated directly (4):
- AGT (alanine:glyoxylate aminotransferase): involved in, IBA
- GGT1: involved in, IEA
- THA1 (threonine aldolase 1): involved in, IBA
- THA2 (threonine aldolase 2): involved in, IBA

Genes annotated directly: involved in, IEA; IBA (7):
- EDA36 (Pyridoxal phosphate (PLP)-dependent transferases superfamily protein)
- SHM1 (serine transhydroxymethyltransferase 1)
- SHM2 (serine hydroxymethyltransferase 2)
- SHM3 (serine hydroxymethyltransferase 3)
- SHM4 (serine hydroxymethyltransferase 4)
- SHM6 (serine hydroxymethyltransferase 6)
- SHM7 (serine hydroxymethyltransferase 7)
